GO term: deoxyribonucleotide biosynthetic process
Species: Dictyostelium discoideum
Database: Gene Ontology annotations
Description: The chemical reactions and pathways resulting in the formation of a deoxyribonucleotide, a compound consisting of deoxyribonucleoside (a base linked to a deoxyribose sugar) esterified with a phosphate group at either the 3' or 5'-hydroxyl group of the sugar.
Identifier: GO:0009263
Synonyms: deoxyribonucleotide anabolism; deoxyribonucleotide biosynthesis; deoxyribonucleotide formation; deoxyribonucleotide synthesis
Parent terms: is a biosynthetic process; is a deoxyribonucleotide metabolic process
Aspect: biological process
Evidence codes: IBA biological aspect of ancestor; IDA direct assay; IEA electronic annotation; ISS sequence or structural similarity

Genes annotated directly (4):
- DDB_G0291764 (ribonucleotide reductase-related): involved in, IEA
- rnrA (ribonucleoside-diphosphate reductase): involved in, IDA PMID:23372162; IEA; ISS; IBA
- rnrB-1 (ribonucleoside-diphosphate reductase): involved in, IDA PMID:23372162; IEA
- rnrB-2 (ribonucleoside-diphosphate reductase): involved in, IDA PMID:23372162; IEA
